Organism: Homo sapiens
Source: Harmonizome dataset HMDB Metabolites of Enzymes
Set type: metabolite
Association: protein-metabolite associations by manual literature curation
Measurement: association by literature curation

Genes (7):
ADRA1A ADRA2A CYP2D6 DRD1 DRD2 DRD5 HTR2A

Gene list: Zuclopenthixol
Link: http://www.hmdb.ca/metabolites/HMDB15561
